# Piwi-interacting RNA clusters (PIRC)

Organism: Homo sapiens
Source: HGNC gene groups

Piwi-interacting RNA (piRNA) is the largest class of small non-coding RNA molecules expressed in animal cells. piRNAs form RNA-protein complexes through interactions with piwi proteins. These piRNA complexes have been linked to both epigenetic and post-transcriptional gene silencing of retrotransposons and other genetic elements in germ line cells, particularly those in spermatogenesis. They are distinct from microRNA (miRNA) in size (26-31 nt rather than 21-24 nt), lack of sequence conservation, and increased complexity.   It remains unclear how piRNAs are generated, but potential methods have been suggested, and it is certain their biogenesis pathway is distinct from miRNA and siRNA, while rasiRNAs are a piRNA subspecies.

Members (114):
PIRC1, PIRC10, PIRC100, PIRC101, PIRC102, PIRC103, PIRC104, PIRC105, PIRC106, PIRC107, PIRC108, PIRC109, PIRC11, PIRC110, PIRC111, PIRC112, PIRC113, PIRC114, PIRC12, PIRC13, PIRC14, PIRC15, PIRC16, PIRC17, PIRC18,
PIRC19, PIRC2, PIRC20, PIRC21, PIRC22, PIRC23, PIRC24, PIRC25, PIRC26, PIRC27, PIRC28, PIRC29, PIRC3, PIRC30, PIRC31, PIRC32, PIRC33, PIRC34, PIRC35, PIRC36, PIRC37, PIRC38, PIRC39, PIRC4, PIRC40,
PIRC41, PIRC42, PIRC43, PIRC44, PIRC45, PIRC46, PIRC47, PIRC48, PIRC49, PIRC5, PIRC50, PIRC51, PIRC52, PIRC53, PIRC54, PIRC55, PIRC56, PIRC57, PIRC58, PIRC59, PIRC6, PIRC60, PIRC61, PIRC62, PIRC63,
PIRC64, PIRC65, PIRC66, PIRC67, PIRC68, PIRC69, PIRC7, PIRC70, PIRC71, PIRC72, PIRC73, PIRC74, PIRC75, PIRC76, PIRC77, PIRC78, PIRC79, PIRC8, PIRC80, PIRC81, PIRC82, PIRC83, PIRC84, PIRC85, PIRC86,
PIRC87, PIRC88, PIRC89, PIRC9, PIRC90, PIRC91, PIRC92, PIRC93, PIRC94, PIRC95, PIRC96, PIRC97, PIRC98, PIRC99

Identifier: HGNC group 851
Parent terms: subgroup of Non-coding RNAs
